Organism: Homo sapiens
Source: ChEA3 tissue library, endocrine glands
Content: genes co-expressed with the factor in samples of this tissue

Co-expressed genes (300):
SNCAIP, GPR65, C2orf92, RP11-726G1.1, RP11-252A24.2, RP11-381O7.3, SHQ1, PAQR7, CCDC196, TMC7, METTL15, GJD2, CARD14, ZNF670-ZNF695, CFAP20DC, ATP1A2, ZBP1, SLC2A4, TSPAN10, NOL12, ANKEF1, RP4-701O16.5, NBPF3, C5AR2, CFAP92,
OPRD1, GRM3, LANCL3, TMPRSS7, BTBD7P1, HSPE1P10, CCDC180, RP11-473P24.2, SYT16, GANC, DMAC2L, RP11-467J12.4, KCNB1, FILIP1, PHACTR3, ZDHHC15, AP005901.1, CCDC200, RP11-294O2.1, MTCO2P2, SIRPB2, WNT9B, RP5-961K14.2, TRIM7, PPIE,
SSPOP, TPRG1, PODNL1, SHISAL2A, MAS1, PRSS27, LDHAL6A, PRIM2, AC092933.4, PDE6A, EPB41L4A, RP1-228H13.1, POLB, ZNF605, NDUFB6, UPB1, ALOX15, ZNF366, CARD8, REXO1L1P, CADPS, ABHD1, VWA2, POLR1HASP, CTC-543D15.1,
TCF7L2, H2BC1, LIN7B, CTB-134H23.3, SCN3B, SPATA31C1, ABCB9, SLC6A4, RAB42, RCSD1, LRRC37BP1, GAPDHP62, PPIL6, GLIPR1L2, RPS12P26, RP11-57C19.2, KIRREL3, RP11-505K9.4, KCNA7, CD3G, DENND2A, ZNF527, RP11-613F7.1, PKD2L2, RP4-803A2.1,
SLC9A7, GOLGA6L1, ZNF550, CLSTN2, H3P36, TPK1, RTBDN, KLHL33, NDNF, LLPH, ANKRD18CP, C6orf141, BPHL, EEF1GP7, PGM2L1, PEAK3, MRLN, ATG9B, RP11-9D8.1, RPS27P29, NPFFR1, RP11-111F16.2, IRGM, SLC52A1, LMOD3,
SLC7A10, RPAIN, RNF168, ZBTB35, TPTE2P1, MS4A10, HSPB2, ZIC1, ADIPOQ, EEF1GP3, ST13P15, AC130709.1, CA6, AP4S1, BRI3BP, CEP164P1, GNPNAT1, ARF1P2, SMIM11, COX4I1P2, LILRA5, ZNF397, MTHFD2P2, FAM47B, DAOA,
EXOSC2, CYP51A1P1, UBE2Q2P2, RP11-451G4.2, RAB37, GRIN2A, DCP1A, GPR35, RP11-797H7.1, HSPB2-C11orf52, CYP2R1, ADPRHL1, RASA2, FER1L6, ATP6AP1L, PTENP1, DENND6A, RP3-403A15.5, CPEB1, BCL2L14, PGA4, LILRA4, AP4B1, ZFP14, RP11-7D5.2,
IL2RA, RP11-339B9.1, KIAA1614, RAD51D, SYNPO2L, CCT8P1, RSKR, PLA2G15, IGF2BP1, CMSS1, GFOD1, ANKFN1, H2BC14, RP11-407P15.1, HHIPL1, RPL7AP64, BMS1P7, ADGRF2P, APOBEC3G, ZNF611, RP11-574K11.31, TANGO6, MYOG, NFATC3, RGS9,
TYW5, RPS3AP34, ZNF765, ZNF544, ZFR2, SLX4IP, FTCDNL1, SH2D3C, KCNV1, SUGT1, ZNF462, CYB5R4, MRPL36, ALG14, RP11-403I13.9, INCA1, RPL23AP87, RPL21P8, VTI1A, UBE2F-SCLY, SLC30A3, METTL22, GTF2IP12, CCDC144BP, PDZK1,
NPC1L1, TMEM231, ITK, DNAJC18, RCL1, ZNF114, REEP6, TRGV3, PTGES3L, OR1AB1P, HERPUD2, SERPINA10, FLRT2, RNASE4, SPACA9, SLC29A4, ESRRAP2, FAM91A1, PRPF18, FOLH1, TMEM213, GTF2H2C, FAM227A, SLC19A3, IGHVII-44-3,
MDGA1, PDXDC2P, MIR9-1HG, PFN1P4, NAALADL2, PARGP1, PFN1P3, ZNF826P, PLEKHH2, TUBA3E, CDR1, SNUPN, RP11-113D6.10, KAT7, CMPK2, UBE2V1, LTO1, RPL23AP51, METTL16, CD99P1, RPL23AP74, KRT18P12, ZNF879, SCN9A, RP11-358L22.2,
TIMM10B, HNRNPA1P76, ACOT13, ZC3H10, GHRL, LRRC75A, PIWIL2, LDC1P, MSX1, PAX5, APOF, RP11-526A4.1, AC093642.5, CXCR2, TMEM191C, SBF2, KCNIP2, ENPP7P1, VPS11, ANOS2P, HNF4A, ANKRD20A3P, RP11-553K23.2, CATIP, TMEM239

Transcription factor: ZSCAN5A (zinc finger and SCAN domain containing 5A)
